psychotic
Homo sapiens, Harmonizome dataset GeneRIF Biological Term Annotations

Set type: biological term
Association: gene-biological term associations from literature-supported statements describing functions of genes
Measurement: association by literature curation

Genes (65):
- ACADS (acyl-CoA dehydrogenase short chain)
- APOBEC3A (apolipoprotein B mRNA editing enzyme catalytic subunit 3A)
- APOBEC3C (apolipoprotein B mRNA editing enzyme catalytic subunit 3C)
- APOE (apolipoprotein E)
- APP (amyloid beta precursor protein)
- ATP1A2 (ATPase Na+/K+ transporting subunit alpha 2)
- AVPR1B (arginine vasopressin receptor 1B)
- BDNF (brain derived neurotrophic factor)
- C9orf72 (C9orf72-SMCR8 complex subunit)
- CHRM2 (cholinergic receptor muscarinic 2)
- CLINT1 (clathrin interactor 1)
- CNR1 (cannabinoid receptor 1)
- COMT (catechol-O-methyltransferase)
- CRHR1 (corticotropin releasing hormone receptor 1)
- DBH (dopamine beta-hydroxylase)
- DEL22Q11.2 (Chromosome 22q11.2 deletion syndrome, distal)
- DISC1 (DISC1 scaffold protein)
- DRD3 (dopamine receptor D3)
- DRD4 (dopamine receptor D4)
- DTNBP1 (dystrobrevin binding protein 1)
- ERBB4 (erb-b2 receptor tyrosine kinase 4)
- FKBP5 (FKBP prolyl isomerase 5)
- GABRB2 (gamma-aminobutyric acid type A receptor subunit beta2)
- GABRR1 (gamma-aminobutyric acid type A receptor subunit rho1)
- GADD45B (growth arrest and DNA damage inducible beta)
- GFAP (glial fibrillary acidic protein)
- GRIA1 (glutamate ionotropic receptor AMPA type subunit 1)
- GRIK4 (glutamate ionotropic receptor kainate type subunit 4)
- GSK3B (glycogen synthase kinase 3 beta)
- GSTT1 (glutathione S-transferase theta 1)
- HFE (homeostatic iron regulator)
- HMGXB4 (HMG-box containing 4)
- HOMER1 (homer scaffold protein 1)
- HRH3 (histamine receptor H3)
- HTR2A (5-hydroxytryptamine receptor 2A)
- IL1RN (interleukin 1 receptor antagonist)
- IL6 (interleukin 6)
- KMO (kynurenine 3-monooxygenase)
- LASP1 (LIM and SH3 protein 1)
- LEPR (leptin receptor)
- MAOB (monoamine oxidase B)
- MAPT (microtubule associated protein tau)
- MTHFR (methylenetetrahydrofolate reductase)
- NRG1 (neuregulin 1)
- NRG3 (neuregulin 3)
- OLIG2 (oligodendrocyte transcription factor 2)
- PINK1 (PTEN induced kinase 1)
- PRODH (proline dehydrogenase 1)
- RNF123 (ring finger protein 123)
- S100B (S100 calcium binding protein B)
- SLC18A2 (solute carrier family 18 member A2)
- SLC19A2 (solute carrier family 19 member 2)
- SLC6A3 (solute carrier family 6 member 3)
- SLC6A4 (solute carrier family 6 member 4)
- SNCA (synuclein alpha)
- SP1 (Sp1 transcription factor)
- SP4 (Sp4 transcription factor)
- SP8 (Sp8 transcription factor)
- TCF4 (transcription factor 4)
- TET1 (tet methylcytosine dioxygenase 1)
- TF (transferrin)
- TGIF1 (TGFB induced factor homeobox 1)
- TOM1 (target of myb1 membrane trafficking protein)
- WWC1 (WW and C2 domain containing 1)
- ZNF804A (zinc finger protein 804A)
